# Abnormal proerythroblast morphology

Organism: Homo sapiens
Source: Human Phenotype Ontology gene annotations

Anomalous form of the proerythroblast, i.e., the immature, nucleated erythrocyte occupying the stage of erythropoeisis that follows formation of erythroid progenitor cells. This cell is CD71-positive, has both a nucleus and a nucleolus, and lacks hematopoeitic lineage markers.

Genes with this phenotype in their diseases (2):
- RACGAP1 (Rac GTPase activating protein 1): Congenital dyserythropoietic anemia type III (ORPHA:98870, frequent)
- KIF23 (kinesin family member 23): Congenital dyserythropoietic anemia type III (ORPHA:98870, frequent)

Identifier: HP:0025035
Parent terms: is a Abnormal erythroid lineage cell morphology
